Disease: adrenocortical carcinoma
Species: Homo sapiens
Database: Alliance of Genome Resources disease annotations
Description: An adrenal cortex cancer that forms in the outer layer of tissue of the adrenal gland and that has material basis in abnormally proliferating cells derives from epithelial cells.
Identifier: DOID:3948
Synonyms: adrenal cortex carcinoma; adrenal cortical carcinoma; adrenal cortical carcinomas; adrenocortical carcinomas; carcinoma of the adrenal cortex
Parent terms: is a adenocarcinoma; is a adrenal cortex cancer
Evidence codes: IAGP association of genotype and phenotype

Associated genes (1):
- TP53 (tumor protein p53): implicated, IAGP
